Chlamydia trachomatis Sweden2: curated Gene Ontology annotations
Source: UniProt-GOA
Evidence codes: ISS sequence or structural similarity

protein deneddylation (biological process, GO:0000338)
- cdu2 (Deubiquitinase and deneddylase Dub2): involved in, ISS
- cdu1 (Deubiquitinase and deneddylase Dub1): involved in, ISS

protein deubiquitination (biological process, GO:0016579)
- cdu2: involved in, ISS
- cdu1: involved in, ISS

extracellular region (cellular component, GO:0005576)
- cdu2: located in, ISS
- cdu1: located in, ISS

cysteine-type deubiquitinase activity (molecular function, GO:0004843)
- cdu2: enables, ISS
- cdu1: enables, ISS

deNEDDylase activity (molecular function, GO:0019784)
- cdu2: enables, ISS
- cdu1: enables, ISS
